TAP1 binding
Sus scrofa, Gene Ontology annotations

Binding to the TAP1 subunit of TAP (transporter associated with antigen processing) protein.

Identifier: GO:0046978
Parent terms: is a TAP binding
Aspect: molecular function
Evidence codes: IEA electronic annotation

Genes annotated directly (1):
- TAP2 (transporter 2, ATP binding cassette subfamily B member): enables, IEA
